Organism: Homo sapiens
Source: Enrichr library Enrichr Submissions TF-Gene Coocurrence
Set type: genes that most often occur with a transcription factor in gene lists submitted by users
Resource: http://amp.pharm.mssm.edu/Enrichr

Genes (299):
ABCA1, ACTB, ADD3, ADNP, AHCTF1, AHNAK, ANKRD12, ARHGAP12, ARHGAP21, ARHGAP5, ARHGEF2, ARID1A, ARID2, ARID4A, ARID4B, ARID5B, ATF3, ATOSA, ATP1B1, ATP2B4, ATRX, ATXN1, ATXN2, AURKB, AUTS2,
BAZ2B, BBX, BCL11A, BCL2, BCL2L11, BCL6, BCLAF1, BHLHE40, BMPR2, BPTF, BRWD1, BTG1, BTG2, CALM1, CAMK2D, CAMSAP2, CCND1, CCND2, CCNL1, CCNT2, CD44, CD55, CDC42BPA, CDK6, CDKN1A,
CDKN1B, CEBPB, CELF2, CELSR1, CEP170, CEP350, CFLAR, CHD2, CHD6, CHD9, CIRBP, CITED2, CLIC4, COLEC11, COQ8A, CPEB2, CPEB4, CREB1, CREBBP, CREBRF, CTDSP2, DAAM1, DDIT4, DDOST, DDR2,
DENND1B, DHRS3, DMTF1, DNPEP, DPYSL2, DST, DUSP1, DUSP6, EDEM3, EFNA2, EGR1, EIF4A2, ELF2, ELK4, ENAH, EP300, EPRS1, ERBIN, ETS1, FEM1C, FLNB, FN1, FOS, FOSL2, FOXJ3,
FOXO1, FOXO3, FOXP1, FYN, GADD45A, GADD45B, GLS, GLUL, GPI, GSE1, GSK3B, HBP1, HECA, HHAT, HIF1A, HNRNPA2B1, HNRNPU, HOOK1, HOOK2, ID2, ID3, IER5, IGF1R, IL6ST, INSIG1,
IRF2BP2, IRS2, ITM2C, IVNS1ABP, JARID2, JMJD1C, JUN, JUNB, KAT2B, KAT6B, KDM3A, KDM5B, KIF1B, KLF12, KLF3, KLF4, KLF6, KLF9, KLHL24, KMT2A, KMT5B, LAMC1, LBR, LCOR, LMO4,
LPGAT1, LPIN1, LRIG1, LRRFIP1, MACF1, MAP3K1, MAP4K4, MARCKS, MATR3, MBNL1, MBNL2, MDM4, MEF2A, MEF2D, MEIS2, MELTF, MLLT10, MTF2, MXI1, MYC, MYCBP2, NABP1, NCOA2, NCOA3, NCOR2,
NEDD4L, NEK7, NF1, NFAT5, NFE2L2, NFIA, NFIB, NFIC, NIBAN1, NKTR, NLRP6, NR1D2, NR3C1, NRIP1, NRP1, NUCKS1, OGA, OXR1, PARP1, PBX1, PCM1, PCMTD1, PDCD4, PDE4DIP, PDPK1,
PFKFB3, PHF21A, PHF3, PHIP, PIGU, PIK3R1, PIM1, PKN1, PLPP3, PNISR, POGZ, POLR1B, POLR1G, POU2F1, PPM1A, PPP2R5A, PRG2, PRKAB2, PRKCSH, PRNP, PRRC2C, PTBP2, PTEN, PXDN, RABGAP1L,
RB1CC1, RBM39, RBPJ, RERE, REV3L, RGS2, RICTOR, RORA, RPRD2, RREB1, RSBN1, RTN4, RUNX1, SCAF11, SERPINB8, SESN1, SH3GLB1, SIN3A, SLC2A1, SLC38A1, SLC38A2, SLC7A5, SMAD3, SMAD7, SMARCA2,
SOS1, SOX4, SP1, SP3, SPEN, SRRM1, SRSF11, SSBP3, STAT1, STAT3, SUZ12, TBL1XR1, TCF12, TCF4, TCF7L2, TIA1, TNRC6B, TOB1, TPM1, TRAF3, TRIM33, TSC22D1, TSC22D3, TUT4, TXNIP,
USP24, VCAN, VEGFA, VEZF1, VIM, VSIG2, WDR26, WNK1, WSB1, XRN1, YPEL5, ZBTB20, ZEB1, ZEB2, ZFHX3, ZFP36, ZFP36L1, ZFP36L2, ZMIZ1, ZMYM2, ZMYND11, ZMYND8, ZNF292, ZZZ3

Gene set: RCOR3
